microRNA set: GO0050808 synapse organization
Species: Mus musculus
Database: miEAA, miRWalk GO mature

microRNAs (21):
mmu-let-7b-5p mmu-miR-136-5p mmu-miR-149-5p mmu-miR-15a-5p mmu-miR-181a-5p mmu-miR-190a-5p mmu-miR-19b-3p mmu-miR-200a-3p mmu-miR-223-3p mmu-miR-24-3p mmu-miR-26a-5p mmu-miR-297a-5p mmu-miR-301b-3p mmu-miR-30e-5p mmu-miR-324-3p mmu-miR-340-5p mmu-miR-362-5p mmu-miR-425-5p mmu-miR-758-3p mmu-miR-7b-5p mmu-miR-9-5p
